Set: Decreased Susceptibility To Neuronal Excitotoxicity MP:0008236
Species: Mus musculus
Database: Enrichr library MGI Mammalian Phenotype Level 4 2024
Set type: genes associated with a phenotype
Resource: http://www.informatics.jax.org/

Genes (21):
Mapk8ip1, Casp6, CCL13, Surf1, Nos1, Aifm1, Casp12, Bag6, Fmc1, Srr, Trpc5, Grm2, Plg, Ppp1r9b, Rasd1, Ptgs2, Stat1, Jun, Grin1, Dffa, Mapk10
